Organism: Homo sapiens
Source: Enrichr library Enrichr Users Contributed Lists 2020
Set type: gene lists contributed by users
Resource: https://maayanlab.cloud/Enrichr

Genes (252):
TINF2, RPEL1, EYA3, SLC25A40, AGAP1, NCAM1, SIAH2, FBN1, TYRO3, MSH4, PLSCR1, FANCI, WNK1, ACP2, OAS3, OXCT1, GOSR2, EPSTI1, INHBE, TOB1, UBE2Z, PECR, UQCC1, CYB5D2, ZSCAN5C,
ETHE1, SPCS3, SLC7A11, TEX10, ZBTB26, GINS4, NPL, APOL1, PPP1R11, ZNF185, STX1B, AAK1, THTPA, GLG1, ATP7B, AKR1C1, ADAR, ITPR1, CENPH, SAMD9L, PUS7, MRPL21, NUPR1, PARP14, KDM7A,
RBM6, YY2, ZFAND5, TNFSF13B, HAUS4, ZNFX1, SLFN5, ORM2, EIF2D, IFT70A, RPE, MXRA8, AK6, IFI44, DDX60, COX7B, NRBF2, MIR15A, RPL27, TM6SF1, PREPL, FAM216A, DLGAP1, GLB1L, TMIE,
POLA2, RMND1, SUMF1, RPS6, GDAP1L1, HSD17B8, AKR1C4, IFIH1, DUSP5, PDCD2, CC2D2B, SLC9D1, AKR1C2, ST6GALNAC2, SNX5, CCNH, APOL2, TRMT10A, TGFBR3, RPS29, IPO5, ADGRL3, CUL7, GAS5, SLC12A8,
GAB3, OSTC, RPL31, MX1, RPS6KB1, PEA15, MED28, RPL9, FN1, AGA, DHX58, INHBC, TFB1M, ORM1, LYRM1, RCAN1, CCRL2, TENM4, STOX1, OAS1, MOCOS, TRANK1, OSBPL1A, KCNE3, TMEM106B,
XPO4, RPS23, EMG1, ME2, NEAT1, PRKAG1, PSMG2, IRS2, HERC6, RNLS, HACL1, PRDX3, SLC22A15, TMEM256, SLC4A5, RNF213, USP13, TCEA1, CSTA, FCGR1A, ATP6V1G1, CRYL1, TRNT1, GBP5, RPL24,
UCP2, TIMM8B, FSD1L, GINS1, TMEM258, DNAH11, PARP12, NUDT2, SLC25A3, EIF3F, CELF6, ABCB7, TNC, APOL6, FCGR1BP, TNFRSF9, ZFAS1, COX7A2L, NEB, AKR1C3, ORMDL2, PIGL, CXCR6, BTBD1, STAT1,
LRRC2, ZSCAN5A, GGCX, STYXL1, CCDC170, SIPA1L1, IFNB1, VEGFA, ZNF670, IFI44L, SEMA6A, ABL2, LAP3, MTMR9, UBE2L6, INSR, NEU3, NR4A3, BCL2L13, POLA1, RPN2, GABPB2, TRNAU1AP, ZSCAN5DP, ZNF697,
TACC1, CAT, PIGP, POP5, XAF1, HDHD2, ATG10, HLCS, RGS5, OASL, MRPS28, RPL12, FKBP4, JAM2, GTPBP2, SRD5A3, RSAD2, DTL, SIAE, GLRA2, COPZ2, UBE4B, NBAS, LETMD1, PNPO,
ATF4, MX2, DET1, VCAN, RWDD2B, CLIP1, TMEM69, SRBD1, CMPK2, RPS13, ARFGAP3, ZC3H6, PARP9, TBCA, HTATIP2, ZFP62, LRRC28, COL6A3, PAPPA2, IFT70B, ZSCAN5B, SLC22A4, TXNDC12, OAS2, TACR1,
SMG8, COL5A2

Set: GSK minas
